Organism: Homo sapiens
Source: DSigDB
Evidence: ChEMBL activity

Targets (8):
- ALOX15B (arachidonate 15-lipoxygenase type B): Potency 2511.9 nM
- BLM (BLM RecQ like helicase): Potency 19952.6 nM
- RECQL (RecQ like helicase): Potency 562.3 nM
- EHMT2 (euchromatic histone lysine methyltransferase 2): Potency 8912.5 nM
- HPGD (15-hydroxyprostaglandin dehydrogenase): Potency 8912.5 nM
- MAPT (microtubule associated protein tau): Potency 4466.8 nM; Potency 14125.4 nM
- THRB (thyroid hormone receptor beta): Potency 1778.3 nM; Potency 12589.3 nM; Potency 14125.4 nM
- KAT2A (lysine acetyltransferase 2A): Potency 17782.8 nM

Compound: hypericin
